Pseudomonas phage PAJU2: curated Gene Ontology annotations
Source: UniProt-GOA
Evidence codes: IDA direct assay

viral capsid (cellular component, GO:0019028)
- P85500 (Capsid polyprotein): located in, IDA PMID:19010363
